Organism: Homo sapiens
Source: Orphanet rare diseases and associated genes

Associated genes (2):
- HLF (HLF transcription factor, PAR bZIP family member): part of a fusion gene, PMID:20519628
- TCF3 (transcription factor 3): part of a fusion gene, PMID:23346431

Disease: B-lymphoblastic leukemia/lymphoma with t(17;19)
Identifier: ORPHA:641375
Parent terms: is a B-lymphoblastic leukemia/lymphoma with recurrent genetic abnormality
